regulation of vitamin D receptor signaling pathway (GO:0070562)
Mus musculus, miEAA, GO Annotations indirect mature

microRNAs (2):
- mmu-miR-34b-5p
- mmu-miR-146a-5p
